Organism: Mus musculus
Source: RegNetwork

Targets (18):
Cers2, Chd4, Ciita, Ercc8, Isl2, Ldb1, Ldb2, Lhx9, Lmx1b, Med16, Pbx4, Preb, Rai14, Rel, Slf1, Tfap2a, Tle6, Zdhhc6

Regulator: Ssbp4 (single stranded DNA binding protein 4)
